Organism: Homo sapiens
Source: miEAA, miRWalk GO mature

microRNAs (11):
- hsa-miR-124-3p
- hsa-miR-130a-3p
- hsa-miR-142-3p
- hsa-miR-148b-3p
- hsa-miR-206
- hsa-miR-24-3p
- hsa-miR-26b-5p
- hsa-miR-302a-3p
- hsa-miR-320a-3p
- hsa-miR-335-5p
- hsa-miR-375-3p

microRNA set: GO0010459 negative regulation of heart rate
